positive regulation of platelet formation
Sus scrofa, Gene Ontology annotations

Any process that activates or increases the frequency, rate or extent of platelet formation.

Identifier: GO:1905221
Synonyms: positive regulation of platelet extrusion; up regulation of platelet extrusion; up regulation of platelet formation; up-regulation of platelet extrusion; up-regulation of platelet formation; upregulation of platelet extrusion
Parent terms: is a positive regulation of cell morphogenesis; is a positive regulation of myeloid cell differentiation; is a regulation of platelet formation
Regulates: positively regulates platelet formation
Aspect: biological process
Evidence codes: IEA electronic annotation

Genes annotated directly (1):
- PRKDC (protein kinase, DNA-activated, catalytic subunit): involved in, IEA
